Gene set: Hypoxia-Induced Cell Death Evasion in Cancer
Species: Homo sapiens
Database: Enrichr library Elsevier Pathway Collection
Set type: genes taking part in a curated pathway
Resource: http://www.transgene.ru/disease-pathways/

Genes (23):
AKT1 APAF1 ARNT BAD BAX BCL2 BCL2L1 BECN1 BIRC3 BNIP3 BNIP3L CASP3 CASP9 CYCS HIF1A HIPK2 IGF1 IGF1R IRS1 MDM2 PDPK1 TP53 TWIST2
